# NONO (non-POU domain containing octamer binding) (part 4 of 4)

Organism: Homo sapiens
Source: TFLink, small- and large-scale evidence

Targets, continued:
ANAPC11, MIDEAS, SPNS1, RSBN1, AP1M2, SLC38A1, GALNS, MED13, SLC17A5, STXBP5, TRMT6, AFG3L2, TMED7, SMG6, OTUD4, COPA, KCNS3, ABHD4, TTLL1, FBXW8, SPART, HELQ, DENR, TSKU, TMPRSS4,
INAFM1, UNC93B1, INTS6L, USHBP1, OTULIN, TMEM59, ANKRD11, FXR2, ABHD14A, PLA2G6, RPS29, ZNF497, SMC3, ONECUT1, PDCD6, SMIM13, CLSTN1, ACADSB, LIG4, NRM, KLF1, LARP4, CXorf38, ACTG1, KSR2,
UBE2V1, C5orf22, EIF1B, TMEM145, PSMB6, DMKN, DDB2, CAPRIN1, SKP2, KARS1, TAF9, UAP1, MPHOSPH6, CYSTM1, NOMO1, SATB2, FGF9, RBP5, GLA, LAMC1, SLC35D1, TBXAS1, ELAPOR2, TAF15, CIRBP,
ELMO2, MTCL2, DVL2, MAPT, SAP130, SERPINA5, DAZAP2, HMBS, CHURC1, PIP4P2, KBTBD6, MAPKBP1, HBE1, GPR160, MARCHF7, ATP5F1B, MAGT1, TYK2, SHKBP1, TMEM65, ZNF550, PNKP, MICOS10-NBL1, OCRL, RPL29,
BEX3, MECP2, PARP14, ZNF444, TUBA4A, USP4, PHF12, RMC1, MISP3, ZSCAN26, RASD1, LRPAP1, BRME1, MAML3, ZBTB35, RUVBL2, ERLIN2, PIEZO1, BCAT1, NR4A1, SYCP2L, SYT8, MRPL36, HNRNPDL, KDM4D,
MTSS1, MCRIP2, ZNF487, ZNF561, PPP1R16A, SYT5, CNTRL, TAF13, ZNF41, THYN1, LMAN2, GGT7, PXYLP1, PPP1R14D, SYN3, TINAGL1, CCDC86, CCDC194, THAP4, CERS4, DNAJC25-GNG10, AGFG2, CCDC43, PHF10, NAPB,
ROBO3, ADPRS, ARNT, BAG5, ERGIC1, USP43, ENO2, PUS7, SYNGR2, IL17RA, GMEB2, NFIL3, SMIM1, SFT2D3, GAS2L1, HSPA4L, CRLF3, NHEJ1, DENND11, FN3KRP, ARIH1, RHBDD1, GSDMD, TTL, FGF5,
SH3PXD2A, MAN1A1, FTSJ1, SERPINA4, SELENOH, COQ8B, NEK3, MTMR11, NICN1, ZNF655, DNAJB8, AKAP7, NSD2, SOWAHB, VPS4B, NECTIN1, BAMBI, CCDC159, EFCAB14, SAXO2, CCZ1B, CPOX, C2CD5, CHCHD6, FDX2,
PTGFRN, ARID1B, EXO1, NOL11, E2F5, PRDX5, KLF15, VSNL1, C3orf70, RGL1, ATP5PO, ARMC8, TELO2, PSMA4, MAP1B, CCHCR1, BCL6B, BRWD3, TRAK1, ASB6, CDC42EP1, DNAJB6, THBS4, ACTL6A, LAMTOR2,
CPA1, ARPIN, SRSF12, TP53INP2, BCR, SSBP4, CORO1C, IGLV1-47, THBS1, VPS8, CDIN1, GDF11, BIN1, ACIN1, MVD, DDX19A, KRAS, UBE2W, CAMKMT, SLC25A11, LOXL3, ELP4, MSRB1, PARVA, ANKIB1,
MEMO1, ANKRD13B, PPRC1, TBC1D12, AZU1, SCNN1D, PSMC1, LEMD3, HMGB3, FGGY, USP18, COMMD3, CUX1, TBC1D23, SLC6A8, TMEM74B, MAP3K3, C5orf24, FBXL22, TMEM242, FOXL1, ZDHHC9, DGUOK, ZNF148, HDAC1,
CLIP1, FA2H, UHRF2, UBTF, GNA12, CYGB, LRRC14, RPH3AL, ACVR1, EMP3, LOC440313, MYBL2, NDUFAF4, NSL1, DNAAF9, SOCS5, PANK3, NCAPH, ST6GALNAC2, CACNA2D4, FSIP1, FUT4, ALG13, C12orf76, XRN2,
GNAZ, IMMT, CYB5D2, CFLAR, METTL14, C19orf12, WHR1, DNAJC25, URI1, TCF7L2, EXTL2, LYSMD4, GGA2, RBIS, SRSF5, KISS1R, SMARCE1, KYAT1, NR3C1, SLC7A6OS, PALS1, EIF4EBP3, ZNF761, HLF, TRAF5,
PCYT2, PSMD2, PVALEF, NCK1, GPR176, SYNGAP1, ATP10D, RFLNA, SP100, NPW, HBS1L, AP1M1, ZNF697, SYTL1, EBP, TAP2, CTR9, WDR44, ABITRAM, ABHD16A, CDCA2, SLC39A7, CCDC9, SNX15, SGSH,
PABIR1, TRIM13, ITPR1, LIPA, GLDC, PRIM1, NHSL3, C9, LRP11, CDR2, ZMPSTE24, COCH, PGBD2, EXOSC4, PRRT1B, LIN7B, RITA1, SNX17, PTPDC1, SCAMP2, P3H4, GET4, AP5Z1, UNK, UBE4B,
SNAI3, ADORA2A, LRP4, VGLL4, BST2, APOBEC3C, AMZ2, GTPBP1, APLP2, COPB2, BCL6, PIK3CB, IREB2, PNCK, DHX58, H2AC12, DNAI4, CDCA4, TXN2, ZKSCAN5, TCEA2, PGBD3, CERCAM, RNASEH1, GPSM2,
MAGI2, ZNF800, IRF5, EP300, KIFC3, FBLIM1, ELAPOR1, ZHX1, POLR1B, RAB26, PUF60, SLF2, GTPBP2, NDUFB5, IFT57, PARS2, MGST1, ZFP69B, NUP85, CFAP36, CPS1, SLC34A2, PARP12, ZBTB41, C11orf24,
TMEM94, TPRA1, PLEKHH1, SHPRH, MACF1, MBD3, FAM107B, AP3M2, VPS26C, MAP4K5, MASP2, PRP4K, TRUB1, SLC7A9, PARP16, STARD10, AEN, SLC2A4RG, KMT5A, ZKSCAN1, SPDYC, TMEM185A, FASTKD2, STX6, KAT7,
TSPYL1, IDH3A, ANGPTL6, R3HDM4, KCNH5, TBCEL, EXOC8, PLXNB1, OAZ1, ICMT, HBP1, RPS10, ZC3H8, DNAJB2, KMT2D, PRDX4, INSIG2, SLC25A35, MAP3K6, UTP6, POM121C, CTDSP2, TSPAN10, RAMP2, PRKAG1,
MPV17L2, MPHOSPH8, ACSL3, PRSS27, L3MBTL1, PSMB2, ETV2, DDX1, KDM6B, EPB41L4B, FAM199X, IFT122, HPS5, RPL23A, ZNF623, TXNDC15, ABCC1, PPP6R3, MFSD6, LOC112694756, MOCS2, BCDIN3D, PIGO, PPP2R5B, CD276,
ACSL4, SIRT6, NDUFAF5, ATP11C, ADAMTS14, PROC, SNRPD2, CRELD1, OSTF1, RHBDF1, PALS2, SNRPE, FTL, TMED3, ARHGDIB, ARHGAP22, ZKSCAN4, SCLT1, OGA, JAG2, TMEM237, PKDCC, TCFL5, NAA16, CFAP221,
DNAJC30, BBIP1, SERPINB6, RALGAPA1, PCNP, ZNF493, BET1, ARHGAP12, SLC43A2, VPS29, ZNF100, CAPRIN2, MRAP2, RMND5B, GLS, PI4KA, TAF4, FBXO17, MED12, HMG20A, OPHN1, RHOB, ATL1, TBC1D13, STIL,
KLK14, AP1S1, CACNA2D1, SKI, USP28, ZNF318, GTF3C1, EIF2B5, PRLH, TFPT, CFAP61, MIA3, UBE2I, CEBPZOS, SRCAP, UNC79, RFXAP, HSF4, PGS1, FIGN, FOSL2, ARHGAP6, SGMS1, TRAPPC6A, PPIF,
MYO5C, ZNF281, VPS33B, SLC31A2, KAT6A, ZDHHC5, RGS14, MAP3K11, ARL3, TNIP1, UQCC4, XRCC2, TRIP6, CCT4, MTERF3, MOV10L1, OGFR, FMR1, CNDP2, ITIH3, AMDHD1, BAHD1, ZNF891, BEX4, KMT2B,
GTF3C2, TASOR, YKT6, RILP, TRAF7, TEPSIN, PPP1R3F, CPLANE2, ZNHIT3, CHSY1, SLC35A2, CCNT1, PHF8, WDR4, VSIR, SAC3D1, STX18, BAG3, MORN2, HOXB4, CCDC144NL, FXYD7, DNMT3A, SLC75A1, ASAH2B,
ISYNA1, TNFRSF10D, MX2, ME2, PIK3C2A, GPI, IL13RA1, BTNL9, APLP1, TDP2, CIAO2B, TGIF2, ATP6V0D1, GDF15, SMIM5, APOBEC3F, ABCD1, SHMT2, KIF18A, ZNF786, NDUFAF2, HID1, PDCD5, EMP2, FRMD3,
TMEM14C, ATP2A3, H2AC18, B4GALNT4, ATF1, DYRK4, NKRF, KPNA4, TIMM10, VILL, TRIM32, ATP9B, ACSL1, DGKZ, HDAC2, UTS2B, CENPT, NR2F2, CRABP2, ACTL10, SGPL1, MRPL3, NTMT1, MSANTD3, M6PR,
POLR1A, RNF26, METTL6, ELP5, NBPF1, GUCD1, TOGARAM1, ANGEL2, POC5, MSL1, CDKN1B, MIGA2, DUSP8, SC5D, GDE1, AIFM3, XRCC1, NBPF19, ZNF32, LMBR1, KAT5, ARB2A, NR5A2, TOM1L2, RHBDF2,
RPRD2, ZNF2, ACTR1B, AHCYL1, CLSPN, VAMP3, RUVBL1, IGLV6-57, CARNMT1, MKRN3, NAB1, ZWILCH, MTHFSD, TMEM50A, USP6NL, ADSS2, PROCR, NDST1, BORCS6, ZNF488, TRIM38, HECTD2, COQ5, HYKK, LPXN,
RNF123, ZNF384, RBM28, TTC9B, AK6, JPT2, PKD1, SCAF4, GOSR1, REEP2, DEPDC5, WDR43, MRPL49, MYO9B, NFE2L1, RPS6KB1, TMEM129, AVPI1, BCLAF1, ACTR3, ZNF211, RTEL1-TNFRSF6B, KAT14, TCEA1, NFATC2IP,
RBM45, CCDC116, HASPIN, NIN, YY1AP1, ACLY, PDCD6IP, BMPR1A, DYM, PPP1CC, TBL3, UBQLN4, GOLGA8A, IRF1, SREK1, SEC22A, ICAM1, HPSE, KYAT3, TKT, CYB561, P4HA1, CLDN16, DUT, SLC7A5,
CEND1, SIK2, DENND2D, KIF13B, B3GAT3, IRF2BP2, RRN3, ABCA2, TOMM70, RTN4RL2, TRMT10A, CDC42EP4, ZMIZ1, MORC4, ACVR2B, EIF2B3, MCTP2, ZBTB49, CLDN23, TSEN15, FUNDC2, CDV3, NCOR1, MGME1, INTS13,
HNRNPUL2, PAAT, RAP2C, MBP, SCARB2, XPC, TRIB2, ATF7IP, SLC25A25, PLIN5, CASKIN1, DPY30, COX17, ELL3, NUP43, BUB1B, HECW1, DIP2B, PRKACA, TOR2A, ADD1, ARVCF, GTF2A1, DHX29, ARHGAP44,
NR5A1, PMEL, UBAP1, EXOC6, DCTN5, TDRD7, PREP, RBL2, GTF3C3, PAQR3, GLE1, AKAP19, TICAM1, SHB, VCPKMT, RNF10, FGD5, IFT172, C9orf78, DENND3, LRAT, VEZF1, B4GALNT3, TGFB1, HSD17B12,
FGD3, THAP10, SLC7A7, LRP8, NUS1, FBXL2, SPRYD3, ZNF714, MTIF3, SCYL2, PSME1, AMN, CDKN2B, FGFR2, ZFYVE1, LGALSL, CAMKK2, ZNF362, TFB2M, FOXQ1, SNRPB2, DCTN6, GADD45GIP1, PKLR, STRADA,
TTC9C, CDCA3, BRF2, SIGIRR, EMC6, MICAL2, ABCG5, ZNF579, BTBD10, PEX10, GPS2, LINS1, ZBTB22, ZKSCAN7, RHAG, PIGT, IGF2BP3, MSL2, INPP5E, LAMA5, TCTN3, MIEF1, NKIRAS2, COL21A1, MFSD2B,
METTL13, ERCC4, FIS1, REL, GEMIN4, DPCD, SLC38A2, RABAC1, SF3B6, COMMD9, RTN3, CYB5R4, PHLDA1, EIF4E, NREP, FAM91A1, ZNF223, ZFP82, PIK3CA, DGCR8, RTCB, SLC10A4, CNKSR3, CCDC83, HDHD2,
CLPP, MRFAP1, PDCD4, ZCCHC7, SLC36A4, PCNX4, AP3B1, SRC, NDUFB7, IL4R, NONO, DNAAF19, ZNF593, SIK3, PDE11A, TSR3, STOM, PXN, FOXM1, CYP51A1, PGLS, IGFBP1, ZNF84, C11orf68, TTLL11,
RNF168, SANBR, ABHD17B, RPS6KA4, REV1, STXBP1, NCOR2, EXOSC8, TRAF2, NAALADL1, TMEM64, LONRF3, ZNF30, ZNF235, DCTN3, CBX6, SPATA2L, DENND6B, B2M, GMPS, SLC37A2, SMIM7, CAND2, NR1H4, SEMA3F,
TNK2, DEPTOR, CUL9, BMP2K, MAFF, BHLHE40, FADS1, CARINH, SNX11, POMZP3, OAZ2, RCAN3, CIMAP1B, TRPV2, CIRSR, SPSB3, DDHD1, ZZEF1, MOB3C, PDGFC, OAZ3, SERINC4, RPAP1, FAM86C1P, CFI,
SLC39A14, REEP4, TTC13, ZNF625, YAP1, UBXN2B, ASB16, HDAC3, TOP2A, ATF4, TMEM200B, SMIM8, ADGRF3, OTUD3, CWC27, COL16A1, NISCH, LSM11, LCA5, ADPRM, CBFA2T3, PNPLA3, HMGN5, TUBA1B, MINDY4,
ESRP1, BTBD19, PSD3, CRY1, NT5C, DDX60L, CLCN4, UBE3A, CAPN5, UQCRC2, BOD1L1, NXF1, SGTA, GADD45B, ANXA3, CLSTN3, CNNM4, ZNF292, STK38L, AAGAB, RFX1, MSANTD2, EIF4ENIF1, AP3B2, PLCD3,
ARHGDIA, BLOC1S5-TXNDC5, FAAP20, AMPD3, RAB29, RBMX, SH3RF1, TOP3B, KCNJ11, JRK, ZBTB24, RARB, LDHA, ANTXRL, ZC3HAV1, TOMM5, COBL, ZNF408, SLC33A2, MARVELD3, DDIAS, PFKL, SOX13, HEYL, TUBB,
IL23R, IPO5, TMEM150A, BUB3, CDCA7L, RPA3, CFAP263, G3BP1, PSPH, CPNE2, ORMDL1, KPNA1, INO80, CCDC78, DDC, PPM1H, CD22, ATXN2, CKAP2L, TRIM24, FBXO3, GCC1, EHMT2, ARAP1, ZNRF1,
ADPRHL1, CDK2AP2, ZDHHC4, CCDC15, LRCH3, CPSF3, WDR31, MEAK7, MAP3K5, CRYZ, TRAK2, LGR4, GAPDH, PHETA1, LRP5L, TTC28, TRAPPC4, CCL15-CCL14, HSPBP1, DMD, TLE4, SERPINB8, BTBD1, ZNF239, KIAA1958,
CLDND2, SDHAF3, CARD8, DIPK1B, SMAD5, AQP11, GMFB, TXNRD2, BTBD3, SAMD8, MAMDC4, CCDC38, MED13L, CIZ1, TMEM161A, MAN2A1, ZC2HC1A, CD300H, NUDT4, ANKH, NME6, SORBS2, LRRC45, AGFG1, VWA5B2,
RAPH1, WASL, DHX40, PAK1, MRPS5, UCHL5, CLK3, C1orf56, SRP68, AP4B1, NRDC, SETD1A, CYRIB, ZNF614, FBXL9P, NHLH1, GATD1, PIN4, CIPC, MZT1, RSU1, LMO4, CDH2, PIEZO2, DHCR7,
RUSC1, CBX8, ZNF75D, ARL5A, LSM2, TNFSF12, NCOA5, UGCG, MBLAC1, FOXJ2, EIF3L, ALG9, RSPH3, CREB1, SIX4, ATXN7L3B, LCN15, AK7, CDKL5, TLX2, NUCKS1, MCOLN1, TALDO1, PHKA1, ZNHIT1,
LGR6, COA8, LIMS1, GNG8, CHMP5, TMEM220, IRAK2, PTK2B, COX4I1, HROB, NFIA, HAUS8, FAM47E, SPTBN1, SLC25A30, CFAP206, TIMM13, KIN, TPX2, EGFR, COG5, LAMA3, SCAMP1, FAM3C, USP32,
MRPS23, VPS9D1, HAUS5, SARNP, HOOK3, RPL14, RARS2, AURKA, LEO1, FADD, PARPBP, NME1, DOK1, KATNIP, TMEM45B, ALKBH2, CGNL1, SH3BP5L, MARCHF9, CD99, LDLR, LACC1, ZNF106, MSMO1, DNM1L,
ABCG8, FOXO1, RPUSD3, CAPN1, SYNRG, QNG1, FAM219A, ZNF852, MAPK13, D2HGDH, GSTM4, EPB41L1, C2orf81, ATMIN, RPRD1A, MECR, NPEPPS, FRMD6, MTMR3, DNAJB1, UNC119B, NPNT, INTS9, TRPC1, MTMR8,
SF3A1, SHISA5, SH3PXD2B, TBPL1, MAGEF1, AGO4, NFXL1, LRWD1, TSR1, ECD, RNASEH2A, RCOR3, ANAPC7, RYK, HIPK1, SAXO6, BICD2, TMEM258, MKRN2, WHAMM, MANSC1, USP37, AMN1, ZNF284, UBE2L3,
GFM2, RNF111, HES1, ATG4A, SP3, MVP, TIGD6, CCDC28A, SNX3, SCN5A, SDC4, MEN1, BAHCC1, GPCPD1, STX16, PIERCE2, DNAI7, THAP11, CDKAL1, SLC39A10, PPDPF, ZC3H7A, INSIG1, CAMK2G, CENPV,
P4HA2, FZR1, BCL2L1, PGBD4, ANLN, TMSB4X, CYB5R2, PRADC1, ARHGAP29, DLGAP5, TSPAN7, PRKCD, POLDIP2, GPC1, PPP2R1B, RRM2, CIAPIN1, IPO9, AADAT, SCD, PDPK1, PAQR8, GPR157, ZNF774, ZNF696,
PPP3CB, RPS6KL1, UTP20, NHLRC2, MTG2, CSTF2, TMEM222, TSEN54, BEND7, SOCS7, SEPTIN11, DYNC2H1, TC2N, MRPS14, HNF1B, ZNF766, ARHGAP27, CDC14A, MESP1, ITPR2, S100A16, STRN, CHCHD3, CHEK2, POGLUT1,
RAB1A, MROH6, EWSR1, BBOF1, CDK5RAP1, BCKDHA, IPO4, PTCD1, TMUB1, GLI4, HOXC10, NOTCH2NLA, COLEC11, PNPLA7, RALGDS, FUZ, MIS18BP1, NDUFC2, GATM, TIGD1, ZNF620, GUSB, PDLIM2, GTF3C6, FABP3,
PGAP1, GNG4, FTSJ3, SEC23A, FBXO31, PSMD8, HSP90B1, AIP, NHP2, RNF114, SACM1L, UBAC2, TCEANC, ZNF778, DNAAF5, DRC9, CDAN1, UBL7, WT1, ACTR3B, NDOR1, VIRMA, MYEF2, CEP63, WDR36,
SH2D3A, HSD17B10, CASP3, NELFE, USE1, BEND6, ZFYVE9, ZNF410, SKP1, FBXO11, ZNF646, MKRN1, VPS35, OSBPL7, NAPA, MBD2, SS18L2, ZFP36L2, CCDC127, ACACA, RUFY2, CASKIN2, PEDS1-UBE2V1, EMID1, PLPP7,
RACK1, ZFAND4, ZNF439, THBS3, CFAP53, RELCH, ZNF34, SDK1, FLT3LG, CRY2, GPR155, GNB5, DECR2, STXBP2, DPH7, OXSM, TMEM138, PLEKHA2, ATP2A2, EXOSC7, ZNF197, YIPF4, NEK5, EVPL, UTRN,
CENPC, DNMBP, TSPYL2, TFEB, URB2, RILPL2, MTFP1, TENT4B, CCDC134, NBPF26, CHTOP, ARID3C, TACC3, APEX2, MKS1, LSM10, VEZT, TCEAL4, COG1, NOM1, ZNF689, GRINA, MATK, SNAI1, RASSF4,
CDT1, TGM2, RRP36, SERPINA3, NBPF15, NEDD9, MRPS21, KLHL8, PTPN4, FBXO5, SLC66A2, TARBP1, SMO, ADAM18, RHNO1, RETREG2, FOXD3, PDIA4, RLF, ACTB, FAM222A, GBA1, JRKL, ATP6V1B2, DIO1,
OSGEPL1, CALD1, ABCB8, PRUNE1, CHRAC1, ELOVL5, MED28, ULK1, RCOR1, CSGALNACT2, IGFBP4, MIER1, KRABD4, CEP57L1, POLR2J3, CNTD1, AGAP3, ZFAND6, DRC10, PLAU, RGN, ZNF236, SEC24C, CCNB1, RPP21,
MARF1, EIF2AK2, DVL1, JAK2, RAB8A, BRAT1, ZBTB21, TBC1D2B, PTPN9, VAX2, VPS26B, KCNK13, TMEM25, TMX4, APC2, SERPINA11, NANOS1, BRSK2, PCGF6, TEX10, HPRT1, SMIM24, LHFPL2, RAN, THOC1,
NT5DC1, METRNL, MIGA1, MRNIP, RPL22, PRXL2A, CASP4, POC1B, FIBCD1, GRB14, CAB39L, ACAA2, PYCR1, DTD1, FOXJ3, SLC22A7, TXLNG, C6orf47, JOSD2, SERHL2, ADGRB1, MTA2, SNRNP35, MOCS3, TBC1D19,
MXI1, DNAJC3, SEZ6L2, RMP64, SLC12A9, FSCN1, PPM1A, SORBS3, LRRC47, RPL26L1, TINF2, ZNF610, MAP2K5, METTL3, PPP5C, PEX7, NLGN4Y, SLC5A2, MAZ, PARG, KCTD17, PRPF38A, TTC12, ZNF780A, FZD3,
USP22, FITM2, NOAZFP, DBR1, RNF7, KLRG1, DNAH2, STAM, RWDD1, PTGR3, SAMD15, ZNF746, BRD8, FADS3, SHBG, SLC25A20, RXYLT1, B3GNT3, MRPS11, CDHR5, ANO7, STAU1, PCM1, C6orf52, PLCD1,
TXN, ALG10, DAPK2, ZC3HC1, HNF1A, RAP1GAP, PPM1K, SIN3A, CNP, SUDS3, OTUD6B, COA3, NDUFAF6, TIGD7, NAGK, NHLRC4, DLL3, ZNF845, LRRC8D, USP45, ATXN7L3, EHD4, MAST1, TSPAN6, C22orf46P,
OSBPL10, SNRNP25, SLC23A2, ARHGAP42, KIAA0930, AIRIM, TPRKB, DNAAF3, PRKD3, WDR45, STK24, FUBP1, CCDC88A, FBXO46, UFD1, RAB3D, SLTM, NUP93, ORMDL3, ATAD3B, DAND5, EHD3, EEF1E1-BLOC1S5, ZNF8, SPC24,
MEX3C, MARS1, ESRRA, IER5L, TCP11L2, RMDN1, SCP2, CRTC1, MAD2L1, SDHD, MYBPHL, GPR137C, GTF2H1, VRK2, PPAN, FBH1, USP24, MAP2K1, ELOVL6, CLBA1, CORO7, CFAP77, GTF2I, KIF2A, ELF4,
RXRA, CADM1, ATP6V1D, PAFAH1B1, SPAG9, PLAAT3, LIF, IL10RA, FAN1, TM6SF1, PHF13, SLC44A2, THADA, MBTPS1, TSPAN31, RABEP2, PLEKHB2, KIF16B, MFN1, PEX6, C1orf174, NDRG1, PPP2R3C, RNASEH2B, C4orf36,
GLRX5, STRADB, SMNDC1, HAX1, PPCDC, SBF1, DNPEP, ACTN2, HLA-A, DBNL, TAB2, BDP1, ARHGEF2, ZNF440, STK3, TMEM230, NCBP2, MICU3, RIPOR3, KDM4C, IMPDH2, HAUS7, TLR5, RPA2, IQCK,
PLCB1, LCK, RNF181, PTK2, SPATS2, KIF6, TRIM27, NDC80, BLOC1S5, LIMK2, ZMYM3, RNF41, RAB20, POLR3K, DRC3, FCMR, THUMPD1, PTDSS1, ARFIP2, BCAP29, SH3RF2, EIF2S2, LSG1, B4GAT1, CPSF6,
GNG5, CORO6, FAM131A, ABLIM2, VAPB, LTBP2, CRB2, NDUFAF7, RALGAPB, XPO6, C18orf32, MED29, TPR, TOP3A, C1orf35, DEPDC4, BORA, CPNE1, RAB4A, SYVN1, GATB, RARA, FZD8, RFK, ART5,
PIWIL4, GART, FSD1L, ATP5F1A, WDR37, IFT54, APLF, TBKBP1, HMGCS1, ARL6IP4, SEC24D, FES, B3GNT8, MDK, CDK4, MPV17, DISP3, AKNA, RNF167, ZCWPW2, MIOX, MAFK, FRS3, CDC123, SNRNP48,
TXNDC16, ZNF737, NPIPB2, BBS10, CSRNP2, ACOT1, KRT10-AS1, TMEM41B, SSNA1, TEN1, TREH, TRAPPC14, RPL34, POT1, DALRD3, THTPA, LSM4, RNF144B, TMEM184C, SLC25A45, IL18R1, NAA40, PROSER3, ACSS3, SRP14,
TMPO, RCSD1, ADAM15, CALR, CNN2, GOLM2, TBC1D31, RPAIN, ESCO1, CHRNB1, APIP, POLR2F, GPR21, MTMR12, ZNG1E, FGD4, DNTTIP1, TTC38, RP9, EMC9, MAGED2, RERE, KCNH2, VAV3, RPS8,
POLD1, MBD1, DRAM2, ORAI1, CPTP, ITGA1, TXNL4B, FAM185A, RILPL1, CHMP7, NUCLEOLIN, TTR, TARBP2, IL17RB, CTDSP1, RFT1, KCNH1, TLCD4, COASY, USP33, DHX8, CCDC90B, NUP205, HS3ST3B1, TRMT10B,
FYRD1, SORBS1, PUS7L, MRPS18B, TRABD2B, ZBTB20, FKBP1B, MAPRE2, TUBB6, AAK1, ZNF575, YWHAG, LRP3, PITPNB, DLL4, METTL1, MAST3, KLF3, TSGA10, COXFA4, DPY19L3, MAPK14, CDC14B, RTKN2, TUSC2,
PEX13, FBXO2, EAF2, RWDD4, TAMALIN, HGD, MOSPD3, ABCE1, ZFHX2, ROCK2, GTF2E1, TTC33, NBL1, TMX1, IL17RC, VPS28, C2orf68, PGPEP1, CCDC107, MCL1, BRAP, AKR1B1, CPSF4, NDUFB11, PEBP4,
UBQLN1, MRPL51, PLEKHF2, MYO5A, SLC12A5, AHSA2P, MCAT, FBXO34, ZNF740, SLC9A8, EDF1, CDKN2D, DCDC2, CPEB1, TMEM82, PPAT, SGK1, CCDC148, BLOC1S6, TRERF1, CYP2J2, FOXA1, ITM2C, ZNF625-ZNF20, NDUFA9,
TBC1D8, ZNF781, UBL4A, SPG11, DPM3, AARS1, MARCHF8, INPPL1, FBL, FARS2, NDUFAF3, SAFB, AMFR, CTSZ, KICS2, CINP, HPS6, ENDOV, PLCL1, WEE1, PANK4, SLC27A3, ROM1, TNFRSF21, CAMK1D,
CFAP74, TRIM45, KANK2, TMEM38A, ANPEP, NAXE, ERCC2, KCTD15, HGFAC, PAQR4, LEPROT, SH3D19, SOD2, SELENOS, TCOF1, PFKFB4, PHLDB1, PCBD2, NDUFS6, ITPR3, AKAP1, SIGMAR1, ACSF2, SAYSD1, NEK7,
PIDD1, DDX10, WDR12, H2AC7, IL4I1, GRHPR, FYTTD1, SNRPG, SPATA13, CDIPT, SNRPN, PNO1, RAPGEF1, XPO7, TMEM267, EPS8L1, CLEC16A, VPS4A, SPRY4, NUMA1, SNX30, MAP2K3, UBASH3B, ACADS, HSPA6,
PHYHD1, EGR2, DUSP6, SIRT1, MVK, ACTR5, RAB23, STX2, NUSAP1, DDX41, GRPEL2, ZDHHC18, KBTBD3, ZNF227, TSPYL4, HEXIM2, ANP32B, ASB7, SLC12A7, SEPTIN2, NUTF2, VAMP8, NPTN, TMTC2, TK2,
LPCAT1, BTK, MARK3, NMNAT3, SLC35A1, CNNM3, PSMA5, SPPL3, RECQL5, TSR2, TOX4, GPD1, AQP7, MIX23, TRPT1, SPATA18, ATAT1, TMC7, MRPS34, SLC5A9, RAB14, GLYR1, DLG3, EEF1D, YPEL1,
ZCCHC24, FGFRL1, SAMD4A, LRRCC1, FAM111A, DHRS3, KIFAP3, SERP1, TP53INP1, EPS15, DRC5, FERMT2, RND1, ZFP30, ZNF573, EPC1, ZNF775, C19orf38, POLG2, RGS12, C9orf85, AAMDC, B9D2, ZNF337, ARSA,
MAP2K6, UBE2D3, GATAD2B, CCDC85C, NUCB1, GRAMD2B, ERC1, GZF1, CRIPT, KLF13, C8orf58, DAB1, ZNF558, IPO13, HSPE1-MOB4, KLHL24, ZNF530, ALDH3A2, ASPSCR1, YBX1, MIF4GD, ATP1B1, LRBA, FXYD5, PEX14,
ACOX3, ARRDC3, KGD4, RPL15, SLC6A11, MAD2L2, ZNF334, TEX261, CASTOR1, PSEN1, ZNF654, NKD1, CZIB, SVIP, RNF31, GPER1, CXXC1, SRRM1, FANCD2, NR0B2, MED30, TMEM116, MMP11, CARMIL3, TRIM16L,
CUL7, SZT2, RBM22, ZBTB18, SLC29A1, PAPSS1, CLCN7, CYP46A1, MAT1A, CD63, FLII, MACROH2A1, ARMC10, REV3L, COX16, EIF2D, UNKL, PARK7, RPSA, MTCP1, CRYM, CHEK1, TRA2A, LDLRAD4, ZNF268,
RFNG, CCNI, ATP5MC2, SCRIB, GALNT12, FAAH, PTMS, SRFBP1, PIP4K2C, MDH1, SYNM, MAGI3, UXS1, CCDC88B, GIN1, GPR35, ZNF596, GGH, ZCRB1, RNASEK, TOPBP1, BRCA2, ZNF649, SPRY2, ZMYM1,
RNF8, CMTM6, COQ10A, CTSD, METTL5, SLC7A1, FARSA, SCFD2, MAGIX, ANKRD65, VIL1, IFT22, TMEM254, USO1, ELP6, GRK2, TMEM53, KIDINS220, RAC3, BBS4, HEY2, CCT6A, TRIM66, IFNAR1, WBP1L,
ANKRD2, EFNA3, DNAJA3, TNFAIP1, TPCN2, YTHDC1, QPCTL, FOSL1, DIP2A, SLC49A3, HMCES, MNX1, RAPGEF2, SLC27A4, UBE2B, PLEKHG3, SREK1IP1, ZNF652, ATN1, MROH1, EFCAB5, TRIM58, APOB, CPSF1, MICU1,
CCNG2, RPUSD1, KIF20A, LRRFIP2, CRLF1, RNPEP, PMAIP1, LZTR1, NEO1, YARS2, ACTR10, CFAP96, RPS13, MRPL39, RAD51D, ADAM10, SEMA3C, CHST2, EIF2B1, ZNF675, GPR83, IFT20, TMEM117, EML6, COL18A1,
FAM193A, SPECC1L, NEIL1, ZNF843, DYNC2I1, OSBPL9, CENPH, SDF4, USB1, MICB, RCN1, ZBTB1, KDM8, ALG6, CLUL1, DEK, EFHC1, ATL2, MBIP, TM2D3, ZSCAN16, DNMT3B, CLIC2, CKS2, TCP11L1,
B3GLCT, PSMD11, MLKL, DUSP28, CYSRT1, DELE1, WFS1, TSSK3, TCERG1, ATF6B, CFAP144, TMEM217, STK26, PCYT1A, GINS2, ITGA7, TAPT1, EPB41, BMAL2, SOD1, KMT2E, CDKN2C, IDH3G, MAPKAPK5, SLC25A37,
NOC4L, TLK2, ATP5PB, MBNL1, CPLANE1, DHRS4, TEX264, YPEL3, ENC1, WWP1, HES6, PAK1IP1, C1R, TMEM278, ASPHD2, ZNF827, EXO5, NEMP2, EPDR1, CCNL1, ZNF557, HSF2BP, CWF19L1, NOC2L, FAM24B,
SDHB, WWC2, ZBTB7B, BSCL2, NUDT3, RRBP1, IL15RA, PARD6A, MOGAT2, FTCD, DHODH, TCAF1, ZNF443, TM4SF19, BMPR2, SLC35A3, FAM32A, RMDN3, NUB1, UPF3B, UBE2N, UMAD1, CAMSAP2, GAREM2, RBM39,
SLC30A1, CLDN6, ABCB6, TRIM62, TSPAN9, TMEM126A, MCFD2, LPIN3, PDHX, RHPN1, GEMIN2, MYCL, DPYSL3, THAP9, PSMG1, MPC2, RREB1, TMCO1, CEP164, MELTF, BCAN, UBOX5, RTRAF, DIPK1A, PIGF,
ZNF776, RGL3, ERP44, ATOSA, CENPL, GVQW3, EXOC2, STX16-NPEPL1, IRX3, CD55, NUP35, STAMBP, ZNF600, TAF12, AIDA, COPB1, NARS2, SFMBT1, TP53I3, DDIT3, TOR1A, GLIS2, APOO, ZCCHC8, ESF1,
PREB, DHX57, ING5, RRP8, L2HGDH, MED1, CASP9, ATF3, UQCR10, CECR2, ACER3, TAF3, RRAGC, RHOT2, TWF1, ZYX, TRAF4, TSC22D4, PSME3IP1, PLAG1, YBX2, CEP170B, MLPH, PTAR1, GOT1,
RAB33B, SLX4, TMUB2, GNG3, ZNF668, SLC39A9, UBE2E1, SERPINB1, RNF141, NDUFB9, KIF13A, IFT56, RFX6, ZC3H3, RPL30, ENPP2, CEBPZ, PRAP1, OXR1, ZSCAN22, ESYT3, SGTB, FBXO15, EEF1A1, SACK1D,
SMIM20, ATAD2B, CASC3, ARF5, SPDL1, MYRF, BRIX1, PDE9A, DLL1, YIPF3, SLC39A1, SOX18, BUD23, YWHAZ, SSPOP, ALG10B, DSCAML1, MRPL28, NUDCD1, MAPK1IP1L, CENPN, ARMC6, GOLIM4, KCNG3, FASTKD4,
TIA1, SPACA9, RPS14, S100A4, NIPSNAP3A, TMEM243, GPR3, RAG1, PREX1, FILIP1, GCLC, OSMR, MTURN, VPS51, RNF215, ZNF556, PAK2, RAB31, ZNF346, RALGPS1, AHCYL2, C1GALT1C1, PCK2, PINX1, PTPN1,
FNIP2, KLHDC3, MPDZ, NOL3, MFSD12, RPL35, CFAP119, HMGN4, ADAT1, PMS2, AHDC1, HMBOX1, POMK, MAPKAPK3, RNASE4, WSB2, NSA2, MRPS10, BSN, PTGER3, IMP4, EDEM3, MMD, MDM4, RAB30,
PRORP, KIF9, EEF1B2, ARID2, NOTCH2, ZBTB9, QDPR, CTPS1, VWA1, C17orf58, RNF121, VPS37B, GHITM, UBP1, IRGQ, DDHD2, SQSTM1, ANKRD34A, GIGYF1, USP54, POFUT1, TTC21A, VPS11, EMC4, MCMDC2,
LPCAT2, TAOK1, ALDH7A1, FKBP14, HMMR, DDX3Y, WDTC1, CCNYL1, SH2B3, DUSP14, CHRD, EMILIN2, RPS23, AGPAT3, LAD1, PIPOX, STKLD1, CCNB1IP1, DAO, PIP5K1C, AGPAT5, NPPC, PLEKHA8, ASXL2, DGCR2,
ZFAND1, SPAG5, HSD17B4, GARS1, ZNF260, B3GALT4, GNPNAT1, RNF6, KHDRBS1, AASDH, SLC51B, HDAC7, MRPS18C, SESTD1, AXL, C1orf216, ANO9, TCEA3, SECISBP2L, MGAT5B, CTDSPL2, GSK3A, TMEFF2, GNG7, DNAJB12,
MYD88, RAB11B, THAP7, KBTBD7, RPL26, SIAH1, BSDC1, LMNA, KCND3, CCDC12, DBI, ADRA2B, PLEKHG6, COX10, CACYBP, FERMT3, SLC25A28, RCBTB2, IFT70B, LYN, MED18, ACOX2, AGBL5, C8G, TUBA1C,
CHD8, SLC2A8, TRIP12, UQCRH, F12, POLB, PDZD11, PTPRK, SLAIN1, PON3, ALG12, KLHL9, FDPS, ACYP2, DMAC2L, SPATA6, UBXN2A, EFHD2, NRIP3, PHTF1, SLC35H1, OXNAD1, AGK, TMEM131, SUSD2,
CACNA1D, COMMD8, PRMT5, PSMG3, GPBP1, GALT, ZDHHC8, KIAA0513, TASP1, PRR5-ARHGAP8, POLR2B, SCRN3, SUN2, EIPR1, RTN4, RNF145, PIH1D1, HSPA14, PAK4, TNFRSF12A, GOLGA3, TMEM177, SNAP23, ABHD3, GPR108,
DNAJC21, CMC4, RELN, SLC12A6, TFAM, PEX26, MTUS1, TM6SF2, EZH2, SYAP1, ABHD18, PRPF38B, REST, NEDD1, TBC1D4, ZNF503, ZNF704, PRKAA2, NT5M, VKORC1, FAF1, SRSF8, OPN4, TBCE, DCAF16,
HSPA1A, LIN37, PPP1R16B, SMOX, SENP8, NCK2, PCED1A, RBKS, C20orf96, LNX2, NSD3, ARPP19, SRM, TMEM144, SARS1, SCN1B, RAB11FIP5, SF3B2, THOC5, CCDC24, DBNDD2, ATP6V0E2, MPDU1, FOXO6, CABP1,
FBXL6, PRRG1, SPINDOC, SRRM5, MIOS, TOR3A, SLC25A40, METTL2A, SNX12, REPS1, PPARG, GUCA2A, RHOQ, SDCBP, PBDC1, NFATC1, MOB1A, HOXB2, FGFR3, ALDH1A2, RAD18, FRAT1, USP48, TMPPE, POMT1,
RRAGB, MGMT, HCFC1R1, OGFRL1, NKX3-1, COX6A1, TRIM41, BNIP3L, TMF1, TMEM68, RAD51C, RSRP1, DMWD, MXRA7
